# ZNF711 (ZFX family zinc finger ZNF711)

Organism: Homo sapiens
Source: ChEA3 tissue library, innate immunity
Content: genes co-expressed with the factor in samples of this tissue

Co-expressed genes (300):
LRCH2, MAGI1, PEG3, PAX3, ZNF536, DZIP1, CACHD1, DACH1, NOL4, SOX9, SNAP91, RUFY3, FNBP1L, TOX3, YES1, RP3-403A15.5, MAP6, NBEA, WNK3, VANGL2, GRIA4, CASK, CTNND2, GRIA3, MAP2,
TMEM178B, ABI2, ZNF532, PCDH17, PPFIA2, KIF5C, PDZRN3, SCRN1, KIF21A, ASXL3, NCAM2, MYEF2, TRPC1, WNT3, CXADR, STOX2, ADGRB3, MID1, CASD1, PAK3, SOX11, RBFOX2, FAT3, MYH10, KIF5A,
FAM171B, ANK2, IRX2, MAPK10, SCN3A, DLG5, ARHGAP21, PCDH10, TMEFF1, KIAA1549L, ZIC1, FSTL5, NOS1AP, TJP1, NOVA1, RFX3, CADM2, MBOAT2, MAGI3, NAP1L3, SMARCA1, PNMA2, IRS1, DLG2, FAM171A1,
DCLK1, ROBO1, RSF1, EPB41L4B, ZNF608, FZD3, TMEM47, GPM6B, PFN2, PCDH7, MN1, SEMA6A, DCLK2, KIF3A, DPP10, GPRASP2, FIGN, LRRC4C, NMNAT2, DDAH1, PTPRD, CHL1, PCDHA6, GPRASP1, SPTBN1,
LSM14A, RCN2, ZIC3, DCX, NOVA2, CSRNP3, FAM184A, SLAIN1, CACNA2D1, CDH2, SLC35F1, ELAVL2, PGAP1, SYT11, HMGN1, PPP1R9A, ROBO2, CRISPLD1, LRRC7, SGCB, ADGRL2, CDK5R1, SCHIP1, MAP9, TCAF1,
RUNX1T1, KIAA0408, NRG3, NINL, NEO1, GRIA2, RAB6B, ARK2C, TTC3, POU3F2, LRP6, OGA, PARD3, CLIP3, FBXO11, ADGRL3, AFDN, AKAP6, TRIM2, MPDZ, DLG3, RFX4, FLRT3, UNC5D, POU3F4,
GLI3, SDK1, CADPS, CNTN1, MTURN, ANKRD50, PTPN21, SCN3B, PRICKLE2, SERTAD4, CLVS2, PREPL, SORBS1, NFIA, NCKAP1, PHF21B, SV2A, TCEAL7, ZFYVE9, GOLGA2P10, AUTS2, MAP1B, ARHGAP39, RCOR2, POU3F3,
TNKS, NLGN4X, AGAP1, MEGF10, NYAP1, JAM2, DPYSL3, KIAA1549, PCDHB2, ST8SIA2, YAP1, PPP1R3C, EBF2, MORN4, MSL1, TMEM200C, FGF11, TUBB2B, ENAH, RAB3C, MMP16, TENM3, ARFGEF3, USP22, IGDCC4,
GRIA1, DYNC1LI2, NPAS3, GAB1, CNN3, TMEFF2, KAZN, NUDT11, EFNB2, PAFAH1B1, JAM3, ST8SIA1, CFDP1, WASF3, PCDHB10, NUDT3, NAP1L1, GPR161, CDC42BPA, CD24, ADCY1, CRB2, AKT3, PNMA8A, CRMP1,
FEZ1, KIF3C, TRIM9, SYT1, FIBIN, BSN, SYT13, ARHGEF25, PARD3B, WNK2, NUDT10, HTATSF1, SOX1, ZIC4, ELMOD1, TMEM132C, CPLX2, CNTN4, RABGAP1, PGAP4, THSD7A, RBFOX1, ERBB4, KIF1A, MARK1,
ZFHX4, NREP, GOLGA6L9, PLPPR4, CASTOR3P, MEX3A, RP11-382A20.3, PAM, SOBP, RCN1, PCDHGB6, SEPTIN3, ZMYND11, LRATD1, FRRS1L, PCDHGB7, KCNQ2, CBX1, PSD2, LRP4, DENND2A, TSPYL4, NRCAM, GPM6A, ABAT,
PLCH1, ID4, CPE, GRIN2B, NRXN1, KIF1B, MYT1L, MLF1, ZIC2, B3GALNT1, WNT7A, GREB1L, AXIN2, COL4A5, GNG2, LIFR, KIF26B, CCDC102B, PDE3A, SNCAIP, SOX4, TENM1, EFNB3, UBE2QL1, NR2F2
